# ribonuclease T2 activity

Organism: Rattus norvegicus
Source: Gene Ontology annotations
Aspect: molecular function
Evidence codes: IEA electronic annotation; ISO sequence orthology

Catalysis of the reaction: a ribonucleotidyl-ribonucleotide-RNA + H2O = a 3'-end 3'-phospho-ribonucleotide-RNA + a 5'-end dephospho-ribonucleoside-RNA + H+. This reaction is a two-stage endonucleolytic cleavage to nucleoside 3'-phosphates and 3'-phosphooligonucleotides with 2',3'-cyclic phosphate intermediates.

Genes annotated directly (1):
- Rnaset2 (ribonuclease T2): enables, IEA; ISO

Identifier: GO:0033897
Synonyms: acid ribonuclease activity; acid RNase activity; base-non-specific ribonuclease activity; Escherichia coli ribonuclease I' ribonuclease PP2 activity; non-base specific ribonuclease activity; nonbase-specific RNase activity
Parent terms: is a RNA endonuclease activity; is a phosphorus-oxygen lyase activity
